Nymphicus hollandicus: curated Gene Ontology annotations
Source: UniProt-GOA
Evidence codes: ISS sequence or structural similarity

amyloid-beta binding (molecular function, GO:0001540)
- TGFB2 (Transforming growth factor beta-2 proprotein): enables, ISS

protein homodimerization activity (molecular function, GO:0042803)
- TGFB2: enables, ISS

signaling receptor binding (molecular function, GO:0005102)
- TGFB2: enables, ISS

transforming growth factor beta receptor binding (molecular function, GO:0005160)
- TGFB2: enables, ISS

type II transforming growth factor beta receptor binding (molecular function, GO:0005114)
- TGFB2: enables, ISS

type III transforming growth factor beta receptor binding (molecular function, GO:0034714)
- TGFB2: enables, ISS

extracellular matrix (cellular component, GO:0031012)
- TGFB2: located in, ISS

extracellular region (cellular component, GO:0005576)
- TGFB2: located in, ISS

cardiac epithelial to mesenchymal transition (biological process, GO:0060317)
- TGFB2: involved in, ISS

cardiac muscle cell proliferation (biological process, GO:0060038)
- TGFB2: involved in, ISS

cardioblast differentiation (biological process, GO:0010002)
- TGFB2: involved in, ISS

cell migration (biological process, GO:0016477)
- TGFB2: involved in, ISS

cell morphogenesis (biological process, GO:0000902)
- TGFB2: involved in, ISS

cell-cell junction organization (biological process, GO:0045216)
- TGFB2: involved in, ISS

collagen fibril organization (biological process, GO:0030199)
- TGFB2: involved in, ISS

embryonic digestive tract development (biological process, GO:0048566)
- TGFB2: involved in, ISS

epithelial cell differentiation (biological process, GO:0030855)
- TGFB2: acts upstream of, ISS

epithelial to mesenchymal transition (biological process, GO:0001837)
- TGFB2: involved in, ISS

extrinsic apoptotic signaling pathway (biological process, GO:0097191)
- TGFB2: involved in, ISS

eye development (biological process, GO:0001654)
- TGFB2: involved in, ISS

glial cell migration (biological process, GO:0008347)
- TGFB2: involved in, ISS

heart development (biological process, GO:0007507)
- TGFB2: involved in, ISS

heart morphogenesis (biological process, GO:0003007)
- TGFB2: involved in, ISS

negative regulation of cell growth (biological process, GO:0030308)
- TGFB2: involved in, ISS

negative regulation of cell population proliferation (biological process, GO:0008285)
- TGFB2: involved in, ISS

negative regulation of epithelial cell proliferation (biological process, GO:0050680)
- TGFB2: involved in, ISS

negative regulation of macrophage cytokine production (biological process, GO:0010936)
- TGFB2: involved in, ISS

positive regulation of SMAD protein signal transduction (biological process, GO:0060391)
- TGFB2: involved in, ISS

positive regulation of cardioblast differentiation (biological process, GO:0051891)
- TGFB2: involved in, ISS

positive regulation of cell adhesion mediated by integrin (biological process, GO:0033630)
- TGFB2: involved in, ISS

positive regulation of cell population proliferation (biological process, GO:0008284)
- TGFB2: involved in, ISS

positive regulation of epithelial cell migration (biological process, GO:0010634)
- TGFB2: involved in, ISS

positive regulation of epithelial to mesenchymal transition (biological process, GO:0010718)
- TGFB2: involved in, ISS

positive regulation of heart contraction (biological process, GO:0045823)
- TGFB2: involved in, ISS

positive regulation of integrin biosynthetic process (biological process, GO:0045726)
- TGFB2: acts upstream of, ISS

positive regulation of neuron apoptotic process (biological process, GO:0043525)
- TGFB2: involved in, ISS

positive regulation of phosphatidylinositol 3-kinase/protein kinase B signal transduction (biological process, GO:0051897)
- TGFB2: involved in, ISS

positive regulation of protein secretion (biological process, GO:0050714)
- TGFB2: involved in, ISS

positive regulation of stress-activated MAPK cascade (biological process, GO:0032874)
- TGFB2: involved in, ISS

positive regulation of timing of catagen (biological process, GO:0051795)
- TGFB2: involved in, ISS

regulation of cell population proliferation (biological process, GO:0042127)
- TGFB2: involved in, ISS

regulation of transforming growth factor beta2 production (biological process, GO:0032909)
- TGFB2: involved in, ISS

response to progesterone (biological process, GO:0032570)
- TGFB2: involved in, ISS

response to wounding (biological process, GO:0009611)
- TGFB2: involved in, ISS

salivary gland morphogenesis (biological process, GO:0007435)
- TGFB2: involved in, ISS

signal transduction (biological process, GO:0007165)
- TGFB2: involved in, ISS

signaling (biological process, GO:0023052)
- TGFB2: involved in, ISS

transforming growth factor beta receptor signaling pathway (biological process, GO:0007179)
- TGFB2: involved in, ISS
